# HP_SKULL_ASYMMETRY

Organism: Homo sapiens
Source: MSigDB 2026.2.Hs, Human Phenotype Ontology

Skull asymmetry

Members (8):
- COLEC11 (collectin subfamily member 11)
- DHRS3 (dehydrogenase/reductase 3)
- FGFR2 (fibroblast growth factor receptor 2)
- FTO (FTO alpha-ketoglutarate dependent dioxygenase)
- MASP1 (MBL associated serine protease 1)
- RAD21 (RAD21 cohesin complex component)
- RSPRY1 (ring finger and SPRY domain containing 1)
- TWIST1 (twist family bHLH transcription factor 1)

Exact source: HP:0002678
